# ventral spinal cord development

Organism: Canis lupus familiaris
Source: Gene Ontology annotations
Aspect: biological process
Evidence codes: IBA biological aspect of ancestor; IEA electronic annotation

The process whose specific outcome is the progression of the ventral region of the spinal cord over time, from its formation to the mature structure. The neurons of the ventral region of the mature spinal cord participate in motor output.

Genes annotated directly (3):
- DCTN1 (dynactin subunit 1): involved in, IEA
- LHX1 (LIM homeobox 1): involved in, IEA
- LRP8 (LDL receptor related protein 8): involved in, IBA

Further genes annotated to more specific terms (4):
- TBX20 (T-box transcription factor 20)
- DLL4 (delta like canonical Notch ligand 4)
- MNX1 (motor neuron and pancreas homeobox 1)
- ASCL1 (achaete-scute family bHLH transcription factor 1)

Identifier: GO:0021517
Parent terms: is a animal gross anatomical part developmental process; part of spinal cord development
Child terms with annotated genes: ventral spinal cord interneuron differentiation (2); spinal cord motor neuron differentiation (2)
